microRNA set: HDHD2
Species: Homo sapiens
Database: miEAA, NPInter mature

microRNAs (56):
hsa-miR-888-3p, hsa-miR-27b-3p, hsa-miR-601, hsa-miR-369-3p, hsa-miR-554, hsa-miR-27a-3p, hsa-miR-203a-3p, hsa-miR-2114-3p, hsa-miR-4325, hsa-miR-1233-3p, hsa-miR-2054, hsa-miR-3163, hsa-miR-576-3p, hsa-miR-3171, hsa-miR-544a, hsa-miR-1278, hsa-miR-570-3p, hsa-miR-200c-3p, hsa-miR-200b-3p, hsa-miR-144-3p, hsa-miR-654-3p, hsa-miR-335-3p, hsa-miR-586, hsa-miR-365a-3p, hsa-miR-138-1-3p,
hsa-miR-656-3p, hsa-miR-498-5p, hsa-miR-3159, hsa-miR-3158-3p, hsa-miR-545-3p, hsa-miR-3188, hsa-miR-502-5p, hsa-miR-100-3p, hsa-miR-200a-3p, hsa-miR-146b-3p, hsa-miR-556-3p, hsa-miR-569, hsa-miR-3182, hsa-miR-4326, hsa-miR-155-3p, hsa-miR-2053, hsa-miR-4317, hsa-miR-494-3p, hsa-miR-106b-3p, hsa-miR-607, hsa-miR-452-3p, hsa-miR-875-3p, hsa-miR-429, hsa-miR-105-3p, hsa-miR-1208,
hsa-miR-501-3p, hsa-miR-3130-3p, hsa-miR-128-3p, hsa-miR-141-3p, hsa-miR-3145-3p, hsa-miR-455-3p
